# lung cancer (part 3 of 3)

Organism: Mus musculus
Source: Rat Genome Database disease ontology annotations
Further genes annotated only to more specific terms: 1060
Evidence codes: HEP high-throughput expression pattern; IAGP association of genotype and phenotype; IDA direct assay; IEP expression pattern; IGI genetic interaction; IMP mutant phenotype; ISO sequence orthology

A respiratory system cancer that is located in the lung.

Genes annotated directly: ISO from ClinVar, continued:
Lamtor4, Lancl2, Lap3, Laptm4b, Large2, Larp1, Lars1, Lars2, Las1l, Lat2, Lax1, Lbr, Lcat, Lce3e, Lclat1, Lcmt1, Lcn12, Ldb3, Ldhc, Ldlr, Ldlrad4, Lef1, Lefty2, Lemd3, Leng8,
Lepr, Letmd1, Lfng, Lgals12, Lgals3, Lgals3bp, Lgals8, Lgals9, Lgi3, Lgr4, Lgr5, Lgr6, Lgsn, Lhfpl1, Lhfpl6, Lhx6, Lifr, Lilrb4b, Lima1, Limch1, Limd1, Limk1, Lin28b, Lin7b, Lins1,
Lipn, Llgl2, Lman2, Lmcd1, Lmo7, Lmtk2, Lonp1, Loxhd1, Loxl2, Lpcat1, Lpgat1, Lpin1, Lpin3, Lpo, Lpp, Lrba, Lrch1, Lrch3, Lrfn5, Lrif1, Lrig1, Lrig2, Lrp1, Lrp3, Lrp4,
Lrp6, Lrpprc, Lrrc1, Lrrc27, Lrrc36, Lrrc40, Lrrc41, Lrrc46, Lrrc49, Lrrc4b, Lrrc59, Lrrc74a, Lrrcc1, Lrrfip2, Lrriq1, Lrrk2, Lsamp, Lsg1, Lsm11, Lsm14a, Lsm2, Lsm5, Lsp1, Lsr, Ltap1,
Ltbp1, Ltbp2, Ltbp3, Ltbp4, Ltf, Ltk, Ltn1, LTO1, Luc7l3, Lvrn, Lyn, Lypd3, Lyrm7, Lyst, Lzts1, Macc1, Macf1, Maco1, Macrod1, Mad1l1, Mad2l1, Madd, Maf1, Mag, Magea6,
Magi1, Magohb, Mak16, Mal, Malt1, Mamld1, Man1a, Man1c1, Man2a1, Man2b1, Man2c1, Map1lc3b, Map1s, Map2, Map2k3, Map2k5, Map3k1, Map3k11, Map3k12, Map3k13, Map3k19, Map3k2, Map3k21, Map3k4, Map3k5,
Map3k9, Map4, Map4k1, Map4k2, Map4k3, Map4k4, Map7, Map7d3, Map9, Mapk11, Mapk14, Mapk15, Mapk3, Mapk7, Mapk8ip1, Mapk8ip2, Mapk8ip3, Mapkbp1, Mapre2, Marchf1, Marchf10, Marchf6, Marchf9, Marco, Marf1,
Mark1, Mark2, Mars1, Marveld3, Mast2, Mast3, Mast4, Matn2, Matn4, Mavs, Max, Mbd2, Mbd3, Mbnl1, Mbp, Mbtps1, Mcam, Mcat, Mccc2, Mcee, Mcemp1, Mcf2l, Mcm10, Mcm2, Mcm3ap,
Mcm4, Mcm5, Mcm6, Mcm7, Mcm8, Mcm9, Mcoln1, Mcph1, Mctp2, Mdga2, Mdk, Mdm2, Med12, Med12l, Med13, Med13l, Med14, Med16, Med23, Med25, Med27, Med4, Med6, Megf10, Megf6,
Meis1, Meis2, Meis3, Meltf, Memo1, Mepce, Mertk, Mesd, Mest, Met, Metap1, Metap1d, Metrnl, Mettl17, Mettl21a, Mettl22, Mettl25, Mettl25b, Mettl26, Mettl3, Mettl9, Mex3c, Mex3d, Mfsd1, Mfsd11,
Mfsd2a, Mgat5, Mgat5b, Mgme1, Mgrn1, Mgst3, Mia2, Mib1, Mical1, Mical2, Mical3, Micall1, Micall2, Micos13, Micu3, Mier1, Mif4gd, Miga1, Miga2, Miip, Minar1, Mindy3, Mink1, Mios, Mipep,
Mipol1, Mis18a, Mknk2, Mkrn1, Mks1, Mlf1, Mlf2, Mllt10, Mllt6, Mlph, Mlxipl, Mmab, Mmd, Mmp15, Mmp16, Mmp17, Mmp2, Mmp20, Mmp28, Mms19, Mob1b, Mob3a, Mocos, Mon2, Morf4l1,
Morn1, Mospd3, Mpdu1, Mpdz, Mphosph10, Mphosph9, Mplkip, Mpp1, Mpp3, Mpp4, Mpp7, Mppe1, Mprip, Mrap2, Mrc2, Mre11a, Mrgbp, Mrgprx2, Mrm2, Mroh1, Mroh5, Mroh8, Mrpl1, Mrpl10, Mrpl11,
Mrpl13, Mrpl16, Mrpl21, Mrpl28, Mrpl32, Mrpl35, Mrpl37, Mrpl4, Mrpl42, Mrpl43, Mrpl49, Mrpl52, Mrpl9, Mrps11, Mrps14, Mrps15, Mrps18a, Mrps18b, Mrps22, Mrps30, Mrps35, Mrps5, Mrps9, Mrrf, Mrs2,
Ms4a15, Ms4a3, Ms4a6c, Ms4a7, Msi2, Msl1, Msl3, Msln, Msmo1, Msn, Msr1, Msra, Msrb1, Msx2, Mta1, Mta2, Mtap, Mtbp, Mtch1, Mtch2, Mtdh, Mtg1, Mthfd1, Mthfd1l, Mthfr,
Mtif3, Mtm1, Mtmr1, Mtmr10, Mtmr11, Mtmr14, Mtmr3, Mtmr4, Mto1, Mtor, Mtres1, Mtrex, Mtrf1l, Mtss1, Mtus2, Muc13, Muc16, Muc2, Muc20, Muc21, Muc4, Muc5b, Mug5, Musk, Mutyh,
Mvp, Mx1, Mxra7, Mybbp1a, Mybl2, Mybpc3, Mybph, Mycbp2, Mydgf, Myef2, Myf6, Myh10, Myh13, Myh15, Mynn, Myo10, Myo15b, Myo18a, Myo1c, Myo1g, Myo1h, Myo3b, Myo5c, Myo6, Myo9a,
Myo9b, Myocd, Myof, Myom2, Mypn, Mysm1, Myt1, Myt1l, Naa15, Naa16, Naa25, Naa30, Naa35, Naa60, Naalad2, Naaladl1, Nab1, Nab2, Nabp1, Nabp2, Naca, Nadk, Nadsyn1, Nae1, Naf1,
Naga, Nagk, Naglu, Nagpa, Nalcn, Nap1l1, Nap1l4, Napb, Napepld, Naprt, Napsa, Nars2, Nat14, Nat9, Nav2, Nav3, Nbas, Nbeal1, Nbeal2, Nbr1, Ncam1, Ncapd2, Ncapd3, Ncapg, Ncapg2,
Ncaph, Ncaph2, Ncbp1, Ncbp2, Ncbp3, Nccrp1, Ncf2, Nckap5, Nckap5l, Nckipsd, Ncln, Ncoa1, Ncoa2, Ncoa3, Ncoa4, Ncor1, Ncor2, Ncs1, Ndc1, Ndel1, Ndrg4, Ndufa13, Ndufa7, Ndufaf5, Ndufb10,
Ndufb4, Ndufb5, Ndufb8, Ndufs1, Ndufs4, Ndufv2, Neb, Necab2, Nedd1, Nedd4l, Neil2, Neil3, Nek1, Nek10, Nek11, Nek3, Nek4, Nek5, Nek6, Nek7, Nelfcd, Nell2, Nemp1, Net1, Neurl4,
Nexmif, Nfasc, Nfat5, Nfatc3, Nfe2, Nfe2l2, Nfia, Nfib, Nfic, Nfix, Nfkbiz, Nfrkb, Nfs1, Nfu1, Ngef, Ngly1, Nhej1, Nhp2, Niban1, Niban3, Nid1, Nid2, Nin, Ninl, Nipal1,
Nipal3, Nit1, Nit2, Nkap, Nkapd1, Nkx3-2, Nle1, Nlgn1, Nln, Nlrc5, Nlrp12, Nlrp3, Nlrx1, Nmb, Nmd3, Nme3, Nmnat2, Nmrk1, Nmt1, Nmt2, Nnt, Noazfp, Noc2l, Noc4l, Nod1,
Nol10, Nol7, Nol8, Nol9, Nolc1, Nono, Nop53, Nop56, Nop58, Nos3, Nosip, Notch1, Notch2, Notch3, Nova1, Noxa1, Noxred1, Npc1, Npc1l1, Npdc1, Npepps, Npffr2, Npm1, Npr1, Npsr1,
Nptxr, Nqo2, Nr0b1, Nr1d1, Nr1i2, Nr5a2, Nras, Nrbp1, Nrcam, Nrdc, Nrde2, Nrg1, Nrk, Nrp1, Nrp2, Nrxn1, Nrxn2, Nrxn3, Nsa2, Nsd3, Nsfl1c, Nsg2, Nsmaf, Nsmce1, Nsun3,
Nsun4, Nsun6, Nt5c2, Nt5c3b, Nt5dc1, Nt5dc3, Ntn1, Ntn4, Ntng1, Ntpcr, Ntsr1, Nub1, Nubp2, Nucb1, Nucb2, Nudcd1, Nudcd3, Nudt13, Nudt14, Nudt16l1, Nudt17, Nudt21, Nudt5, Nuf2, Nuggc,
Nup107, Nup133, Nup160, Nup188, Nup205, Nup210, Nup210l, Nup214, Nup42, Nup58, Nup85, Nup93, Nup98, Nvl, Nxf3, Nxn, Nxpe3, Nxph1, Nyap2, Oard1, Oas1e, Oas2, Oas3, Oaz1, Oaz2,
Obscn, Oca2, Ociad2, Odc1, Odr4, Ofd1, Oga, Ogdhl, Ogfod2, Ogfod3, Ogg1, Ogt, Oip5, Olfm3, Opcml, Or13a1, Or52n20, Orai2, Orc1, Orc2, Orc4, Orm1, Osbp, Osbpl3, Osbpl9,
Osgep, Osmr, Osr2, Ostf1, Otop3, Otub1, Otud3, Otud6b, Otud7b, Ovch2, Ovol1, Oxa1l, Oxnad1, Oxr1, Oxsr1, Oxtr, P2rx1, P2rx3, P2rx7, P4ha1, P4ha3, Pabpc1, Pacsin1, Padi6, Pafah1b1,
Pag1, Pak1, Pak1ip1, Pak3, Pald1, Palm, Pam, Pan2, Pan3, Panx1, Papln, Papola, Papolg, Pappa2, Paqr7, Pard3b, Parm1, Parp1, Parp12, Parp16, Parp2, Parp4, Parp6, Parp8, Parp9,
Parvg, Pask, Patj, Patz1, Paxbp1, Paxip1, Pbdc1, Pbld1, Pbrm1, Pbx3, Pbxip1, Pcbd2, Pcdh1, Pcdh10, Pcdh11x, Pcdh15, Pcdh17, Pcgf1, Pcgf2, Pcgf6, Pcid2, Pclaf, Pclo, Pcm1, Pcmtd1,
Pcnt, Pcnx1, Pcnx2, Pcnx3, Pcnx4, Pcp4l1, Pcsk1n, Pcsk4, Pcsk5, Pctp, Pcx, Pcyt1a, Pcyt1b, Pcyt2, Pdcd1, Pdcd11, Pdcd4, Pdcd5, Pdcd6ip, Pde12, Pde1a, Pde1b, Pde1c, Pde3a, Pde4a,
Pde4b, Pde4d, Pde4dip, Pde8b, Pde9a, Pdgfa, Pdgfc, Pdgfd, Pdgfra, Pdgfrl, Pdhx, Pdia2, Pdia3, Pdia5, Pdk1, Pdk2, Pdk4, Pdlim2, Pdlim5, Pdpk1, Pdrg1, Pds5b, Pdxdc1, Pdzd2, Pdzd4,
Pdzd7, Pea15a, Peak1, Pear1, Pef1, Peli1, Peli2, Per1, Per2, Per3, Pex14, Pfas, Pfkfb2, Pfkfb3, Pfkl, Pfkm, Pfkp, Pgap6, Pgbd1, Pgd, Pgk1, Pglyrp4, Pgm1, Pgm2, Pgm5,
Pgrmc2, Pgs1, Phactr3, Phaf1, Phb2, Phc3, Phf14, Phf19, Phf2, Phf20l1, Phf21a, Phf3, Phka1, Phkb, Phldb3, Phrf1, Pi4ka, Pi4kb, Pianp, Pias2, Pias4, Pibf1, Pidd1, Piezo1, Piezo2,
Pif1, Piga, Pigb, Pign, Pigo, Pigp, Pigr, Pigs, Pih1d1, Pik3c2b, Pik3cd, Pik3r2, Pik3r4, Pik3r6, Pikfyve, Pim1, Pimreg, Pinlyp, Pinx1, Pip4k2a, Pip4k2b, Pip4k2c, Pip5k1a, Pip5k1c, Pip5kl1,
Pipox, Pitpna, Pitpnc1, Pitpnm1, Pitrm1, Pja1, Pkd2l1, Pkhd1l1, Pkmyt1, Pkn1, Pknox1, Pkp2, Pkp3, Pkp4, Pla1a, Pla2g4a, Pla2g4c, Pla2g4f, Pla2r1, Plac8, Plb1, Plbd2, Plcd1, Plcd3, Plch1,
Plcl1, Pld1, Pld3, Pld4, Pld5, Plekha4, Plekha6, Plekha8, Plekhb2, Plekhf1, Plekhg1, Plekhg2, Plekhg3, Plekhg4, Plekhg6, Plekhh2, Plekhh3, Plekhm1, Plekhn1, Plekhs1, Plg, Plk1, Plod1, Plod2, Plpp3,
Plpp4, Plppr2, Plppr3, Plrg1, Pls1, Pls3, Plscr1, Plscr5, Plvap, Plxdc1, Plxdc2, Plxna3, Plxna4, Plxnb1, Plxnb2, Plxnb3, Plxnc1, Plxnd1, Pmepa1, Pmpcb, Pnisr, Pnkp, Pnma3, Pnp2, Pnpla2,
Pnpla7, Pnpt1, Podn, Pof1b, Pofut2, Pogk, Poglut2, Pogz, Pola1, Pola2, Poldip2, Polq, Polr1b, Polr1e, Polr1f, Polr2a, Polr2b, Polr2c, Polr2e, Polr2g, Polr2h, Polr2i, Polr2k, Polr3b, Polr3d,
Polr3e, Polr3gl, Polrmt, Pom121, Pomt2, Pon1, Pop1, Popdc2, Por, Postn, Pou2f1, Pou2f2, Pou6f1, Ppargc1a, Ppargc1b, Ppat, Ppdpf, Ppef1, Ppfia3, Ppfibp1, Ppfibp2, Pphln1, Ppie, Ppig, Ppih,
Ppil2, Ppil4, Ppl, Ppm1a, Ppm1b, Ppm1h, Ppm1j, Ppm1m, Ppme1, Ppp1ca, Ppp1cc, Ppp1r12b, Ppp1r16b, Ppp1r2, Ppp1r21, Ppp1r7, Ppp1r8, Ppp1r9a, Ppp2cb, Ppp2r1a, Ppp2r2a, Ppp2r3d, Ppp2r5a, Ppp2r5b, Ppp3cb,
Ppp3cc, Ppp4c, Ppp4r1, Ppp4r4, Ppp6c, Ppp6r1, Ppp6r2, Ppp6r3, Pprc1, Pptc7, Ppwd1, Prag1, Prdm10, Prdm14, Prdm15, Prdm16, Prdx3, Prex1, Prickle2, Prim1, Prim2, Prkacb, Prkag2, Prkar2a, Prkar2b,
Prkca, Prkcb, Prkcd, Prkci, Prkcsh, Prkdc, Prkg2, Prkra, Prkx, Prlr, Prmt1, Prmt3, Prmt5, Prodh, Prom1, Pros1, Proser1, Prpf38b, Prpf39, Prpf40b, Prpf6, Prps2, Prpsap1, Prr12, Prr13,
Prr19, Prr22, Prr5l, Prrc2a, Prrc2c, Prss12, Prss22, Prss37, Prtg, Prtn3, Prune2, Psat1, Psd3, Psen1, Psen2, Psma5, Psma7, Psmb7, Psmc1, Psmc4, Psmc5, Psmc6, Psmd1, Psmd11, Psmd13,
Psmd3, Psmd4, Psmd6, Psmd7, Psme1, Psme2, Psme3, Psme4, Psmg1, Psrc1, Pstk, Pstpip2, Ptar1, Ptbp1, Ptcd3, Ptchd4, Ptdss1, Ptgds, Ptgr1, Ptk2b, Ptk7, Ptp4a2, Ptpdc1, Ptpn1, Ptpn11,
Ptpn12, Ptpn13, Ptpn18, Ptpn21, Ptpn23, Ptpn4, Ptpn9, Ptpra, Ptprb, Ptprd, Ptpre, Ptprg, Ptprh, Ptprj, Ptprk, Ptprm, Ptprn2, Ptpro, Ptprs, Ptprt, Ptpru, Ptprz1, Pum1, Pum2, Pum3,
Pus10, Pwp1, Pwp2, Pwwp2b, Pwwp3a, Pxdn, Pxk, Pxmp2, Pygb, Pygm, Pygo2, Pym1, Pyroxd2, Qars1, Qdpr, Qpct, Qrfpr, Qrich1, Qrich2, Qrsl1, Qsox1, Qsox2, Qtgal, R3hcc1l, R3hdm1,
R3hdm2, R3hdm4, Rab11fip1, Rab11fip3, Rab11fip4, Rab14, Rab18, Rab1b, Rab21, Rab24, Rab27a, Rab28, Rab2b, Rab31, Rab35, Rab3gap1, Rab3gap2, Rab3ip, Rab40c, Rab4a, Rab5b, Rab6a, Rab6b, Rabepk, Rabgap1,
Rabgef1, Rabggta, Rabif, Rabl6, Racgap1, Rack1, Rad17, Rad18, Rad21, Rad54b, Rad54l, Rad9a, Radil, Radx, Rai1, Rai14, Ralb, Ralgapa2, Ralgapb, Ralgps1, Ramac, Ranbp10, Ranbp17, Ranbp2, Ranbp3l,
Rap1a, Rap1b, Rap1gap2, Rap1gds1, Rapgef2, Rapgef3, Rapgef5, Rapgef6, Rarres2, Rars1, Rasa3, Rasal1, Rasd1, Rasd2, Rasef, Rasgrp2, Rasgrp3, Rasip1, Rasl12, Rassf2, Rassf5, Rassf6, Rassf7, Rassf8, Rbbp5,
Rbbp6, Rbfox2, Rbl1, Rbl2, Rbm11, Rbm17, Rbm19, Rbm25, Rbm26, Rbm28, Rbm34, Rbm39, Rbm41, Rbm42, Rbm48, Rbmx, Rbmx2, Rbpj, Rc3h1, Rcan1, Rcbtb2, Rcc2, Rce1, Rcn1, Rcn3,
Rcor1, Rdh13, Rdh8, Rec8, Recql5, Reep3, Reep4, Relch, Rem1, Rere, Retreg1, Retreg2, Retsat, Rev1, Rfc1, Rfc4, Rft1, Rftn2, Rfx1, Rfx7, Rfx8, Rgl1, Rgl2, Rgs11, Rgs12,
Rgs13, Rgs18, Rgs2, Rgs3, Rgs4, Rgs7bp, Rgs8, Rgs9, Rhbdl1, Rhbg, Rhcg, Rheb, Rhobtb2, Rhobtb3, Rhoq, Rhot1, Rhou, Ric1, Rida, Rimkla, Rimoc1, Rims1, Rims2, Rims3, Rin1,
Rint1, Riok2, Riok3, Ripk2, Ripk4, Ripor3, Rlbp1, Rmdn3, Rmnd5a, Rmnd5b, Rmp64, Rnd3, Rnf10, Rnf111, Rnf114, Rnf121, Rnf122, Rnf123, Rnf125, Rnf138, Rnf144b, Rnf145, Rnf150, Rnf167, Rnf17,
Rnf185, Rnf20, Rnf207, Rnf213, Rnf215, Rnf220, Rnf25, Rnf4, Rnf44, Rnf6, Rnf7, Rnft2, Rngtt, Rnps1, Robo2, Robo3, Robo4, Rock1, Rock2, Ror1, Ros1, Rpa1, Rpain, Rpap2, Rpe,
Rpe65, Rpgrip1, Rpl18a, Rpl19, Rpl22l1, Rpl23, Rpl23a, Rpl27, Rpl27a, Rpl3, Rpl38, Rpl3l, Rpl4, Rpl41, Rpl7a, Rpl7l1, Rpl9, Rplp2, Rps13, Rps16, Rps19bp1, Rps20, Rps25, Rps3, Rps3a1,
Rps6ka1, Rps6ka2, Rps6ka3, Rps6ka6, Rps6kb1, Rps6kc1, Rps6kl1, Rps9, Rptor, Rrbp1, Rreb1, Rrm2b, Rrp1, Rrp12, Rrp15, Rrp1b, Rrp7a, Rrp8, Rsf1, Rsl1d1, Rsph1, Rspo1, Rspo2, Rsrc2, Rtca,
Rtkn, Rtkn2, Rtl4, Rtn3, Rtraf, Rttn, Rubcnl, Rufy2, Runx2, Runx3, Rusf1, Ruvbl1, Ruvbl2, Rwdd1, Rxfp1, Ryk, Ryr1, S1pr2, Saal1, Sack1d, Sack1e, Sack1h, Safb2, Samd12, Samd14,
Samd4, Samhd1, Samm50, Sanbr, Sap30bp, Sar1b, Sars2, Sash1, Sash3, Satb2, Sbf1, Sbf2, Sbno1, Sbno2, Sbpl, Sc5d, Scaf1, Scaf8, Scamp3, Scap, Scaper, Scara5, Scd3, Scel, Scfd1,
Scg2, Scin, Scmh1, Scn10a, Scn11a, Scn2a, Scn2b, Scn4b, Scnn1a, Scnn1b, Sco1, Scp2, Scpep1, Scrib, Scrn1, Scrn2, Scrn3, Sctr, Scube1, Scyl2, Sdc4, Sdha, Sds, Sec11c, Sec14l1,
Sec14l3, Sec14l5, Sec16a, Sec23a, Sec23b, Sec24a, Sec24b, Sec24c, Sec31a, Sec61a1, Sec61a2, Secisbp2, Sel1l3, Selenbp1, Selenof, Selenok, Selenon, Selenoo, Sema3a, Sema3c, Sema3d, Sema3g, Sema4b, Sema4c, Sema4d,
Sema4f, Sema5a, Sema5b, Sema6b, Sema6c, Sema6d, Senp5, Senp6, Senp7, Sepsecs, Septin11, Septin14, Septin7, Serbp1, Serinc2, Serp1, Serpina3n, Serpina5, Serpinb13, Serpinb5, Serpinb7, Serpinc1, Serpinf1, Serpini2, Sertad4,
Sestd1, Setbp1, Setd2, Setd5, Setd6, Sez6l, Sez6l2, Sf1, Sf3a1, Sf3a3, Sf3b1, Sf3b2, Sf3b3, Sfi1, Sfmbt1, Sfmbt2, Sfpq, Sfrp1, Sfswap, Sft2d1, Sft2d2, Sftpa1, Sftpd, Sfxn1, Sfxn2,
Sfxn3, Sfxn4, Sgcb, Sgcz, Sgip1, Sgk1, Sgms1, Sgpl1, Sgpp1, Sgpp2, Sgsh, Sgsm1, Sgsm2, Sgta, Sh3bgrl3, Sh3bp4, Sh3bp5, Sh3bp5l, Sh3d19, Sh3gl1, Sh3glb2, Sh3pxd2a, Sh3pxd2b, Sh3rf1, Sh3yl1,
Shank3, Shb, Shc1, Shc2, Shd, Shf, Shisal1, Shoc1, Shpk, Shprh, Shroom1, Shroom2, Shtn1, Siah3, Sidt1, Sidt2, Sigirr, Siglec1, Siglece, Siglecf, Sim2, Sin3b, Sipa1l1, Sipa1l2, Sipa1l3,
Sirpa, Sirpb1b, Sirt5, Sirt7, Sit1, Six4, Ska2, Skap1, Skap2, Skic2, Skic3, Skp2, Slain1, Slamf8, Slamf9, Slbp, Slc10a3, Slc10a7, Slc11a1, Slc12a2, Slc12a3, Slc12a6, Slc12a7, Slc12a8, Slc12a9,
Slc13a3, Slc13a4, Slc14a2, Slc15a1, Slc15a2, Slc15a4, Slc16a1, Slc16a3, Slc17a3, Slc18a2, Slc19a3, Slc1a5, Slc1a7, Slc22a1, Slc22a15, Slc22a23, Slc22a4, Slc22a5, Slc22a6, Slc23a2, Slc24a2, Slc25a10, Slc25a13, Slc25a17, Slc25a21,
Slc25a23, Slc25a24, Slc25a33, Slc25a37, Slc25a39, Slc25a4, Slc25a40, Slc25a5, Slc25a51, Slc26a6, Slc26a8, Slc26a9, Slc27a1, Slc27a3, Slc27a4, Slc28a1, Slc29a2, Slc29a3, Slc2a10, Slc2a6, Slc2a8, Slc30a6, Slc30a9, Slc34a2, Slc35a3,
Slc35a5, Slc35b3, Slc35f1, Slc35f2, Slc35f5, Slc35f6, Slc36a1, Slc36a4, Slc37a1, Slc38a1, Slc38a2, Slc38a9, Slc39a11, Slc39a14, Slc39a2, Slc39a6, Slc39a8, Slc3a2, Slc43a2, Slc43a3, Slc44a1, Slc44a3, Slc44a5, Slc45a4, Slc46a2,
Slc4a11, Slc4a2, Slc4a4, Slc4a5, Slc4a8, Slc4a9, Slc52a3, Slc5a1, Slc5a2, Slc5a8, Slc5a9, Slc60a1, Slc66a3, Slc6a11, Slc6a12, Slc6a13, Slc6a14, Slc6a7, Slc6a9, Slc71a2, Slc72a1, Slc7a1, Slc7a10, Slc7a2, Slc7a4,
Slc7a9, Slc8a1, Slc8a2, Slc8a3, Slc9a4, Slc9a9, Slc9b1, Slc9b2, Slc9c1, Slco2a1, Slco5a1, Slit1, Slit2, Slit3, Slmap, Slu7, Slx4ip, Smad1, Smad2, Smad6, Smap1, Smap2, Smarca2, Smarca4, Smarcad1,
Smarcal1, Smarcc2, Smarcd2, Smc1b, Smc2, Smc3, Smc6, Smchd1, Smg1, Smg5, Smg7, Smg8, Smim7, Smndc1, Smo, Smpd2, Smpd4, Smpdl3a, Smtn, Smu1, Smyd1, Smyd3, Smyd4, Snai2, Snap25,
Snap47, Snap91, Snd1, Snhg12, Snhg9, Snph, Snrnp200, Snrnp27, Snrnp40, Snrnp70, Snrpa1, Snrpb2, Snrpg, Sntn, Snw1, Snx1, Snx12, Snx13, Snx14, Snx17, Snx19, Snx24, Snx27, Snx29, Snx31,
Snx5, Snx7, Snx9, Soat1, Son, Sorbs1, Sorbs3, Sorcs1, Sorcs2, Sorcs3, Sos2, Sox13, Sox5, Sox6, Sp1, Sp100, Spa17, Spag17, Spag7, Spag9, Spart, Spast, Spata17, Spata21, Spata6,
Spats1, Spats2, Specc1, Spef2, Sphk2, Spink5, Spink6, Spint1, Spint2, Spire2, Spn, Spns1, Spon1, Sppl2a, Sppl2b, Sppl3, Spring1, Spry4, Spryd3, Sptb, Sptbn1, Sptbn4, Sptbn5, Spty2d1, Spx,
Sqstm1, Srbd1, Srebf1, Srebf2, Srek1, Srgap1, Sri, Srms, Srp72, Srpk1, Srpk3, Srpra, Srrd, Srrm2, Srrt, Srsf11, Srsf3, Srsf4, Srsf5, Srsf7, Ss18, Ssb, Ssbp1, Ssbp2, Ssbp3,
Ssbp4, Ssh1, Ssh2, Ssh3, Ssr2, Ssr4, Sstr1, St14, St18, St3gal1, St3gal2, St3gal4, St3gal6, St6gal2, St6galnac1, St8sia6, Stab1, Stab2, Stag1, Stag2, Stag3, Stam, Stambp, Stap2, Stard3,
Stard4, Stard7, Stat2, Stat5b, Stat6, Stau2, Steap2, Steep1, Stim2, Stk11, Stk11ip, Stk25, Stk26, Stk32c, Stk33, Stk35, Stk39, Stpg2, Stra8, Strada, Strap, Strip1, Strn, Strn3, Strn4,
Stt3a, Stx12, Stx2, Stx7, Stxbp3, Stxbp5, Stxbp5l, Styk1, Sucla2, Suclg1, Suco, Sugt1, Sulf1, Sulf2, Sult6b1, Sumo1, Sun1, Supt16, Supt20, Supt3, Supt5, Supt6, Supv3l1, Surf2, Susd3,
Suz12, Sv2a, Sv2b, Svep1, Svil, Svopl, Swt1, Syce1, Syce2, Sycp2, Sycp2l, Syde2, Sympk, Syn2, Syn3, Syncrip, Syndig1, Syne1, Syne2, Syngr2, Synj1, Synj2, Synm, Synrg, Syt12,
Syt14, Syt17, Syt7, Syt8, Sytl1, Sytl2, Sytl3, Sytl5, Syvn1, Tab2, Tacc2, Tacc3, Tacr2, Tada2a, Taf12, Taf1c, Taf2, Taf4, Taf4b, Tagln2, Tanc1, Taok3, Tap1, Tapt1, Tarbp1,
Tarbp2, Tardbp, Tars1, Tars2, Tars3, Tas1r1, Tasp1, Tatdn1, Tatdn3, Tax1bp1, Tbc1d1, Tbc1d10a, Tbc1d12, Tbc1d14, Tbc1d17, Tbc1d19, Tbc1d2, Tbc1d23, Tbc1d2b, Tbc1d31, Tbc1d4, Tbc1d5, Tbc1d9, Tbc1d9b, Tbce,
Tbck, Tbkbp1, Tbx18, Tbx2, Tbx22, Tbx3, Tcaf2, Tcf12, Tcf25, Tcf3, Tcf7l1, Tcf7l2, Tcn2, Tcof1, Tcp1, Tcp11, Tcp11l1, Tcp11l2, Tctn2, Tdp1, Tdrd12, Tdrd3, Tdrd5, Tdrkh, Tead2,
Tead4, Tecpr1, Tecr, Tedc2, Tek, Tekt3, Telo2, Tenm1, Tenm2, Tenm4, Tent4a, Tep1, Terf2, Tespa1, Tet1, Tet3, Tex10, Tex11, Tex261, Tex264, Tex9, Tfap2c, Tfdp1, Tfeb, Tfr2,
Tg, Tgfb1, Tgfb2, Tgfbr1, Tgfbr3, Tgfbrap1, Tgm2, Tgm4, Tgs1, Thap2, Thap4, Thbs1, Themis, Themis2, Thnsl2, Thoc2, Thoc5, Thoc6, Thop1, Thpo, Thra, Thrap3, Thrb, Thsd1, Thsd4,
Thsd7a, Thsd7b, Thtpa, Thumpd2, Thumpd3, Tiam1, Ticrr, Tie1, Timd4, Timeless, Tinagl1, Tiparp, Tjp1, Tjp3, Tk1, Tkfc, Tktl1, Tlcd3b, Tle1, Tle2, Tle3, Tle5, Tlk1, Tll2, Tln1,
Tln2, Tm2d3, Tm4sf1, Tm4sf5, Tm7sf2, Tm9sf2, Tmbim6, Tmc1, Tmc4, Tmc5, Tmc6, Tmc7, Tmc8, Tmco1, Tmed1, Tmed10, Tmed5, Tmed6, Tmed9, Tmem106c, Tmem120a, Tmem120b, Tmem127, Tmem131l, Tmem132d,
Tmem134, Tmem135, Tmem145, Tmem150b, Tmem154, Tmem161b, Tmem164, Tmem167, Tmem170, Tmem175, Tmem178b, Tmem182, Tmem184c, Tmem207, Tmem209, Tmem214, Tmem216, Tmem222, Tmem245, Tmem254, Tmem255b, Tmem260, Tmem263, Tmem39a, Tmem39b,
Tmem50a, Tmem52, Tmem63a, Tmem63b, Tmem63c, Tmem68, Tmem87b, Tmem8b, Tmem94, Tmem98, Tmod1, Tmprss11e, Tmprss11f, Tmprss13, Tmprss4, Tmprss5, Tmprss7, Tmtc1, Tmtc3, Tmtc4, Tmx3, Tnfaip2, Tnfrsf11a, Tnfrsf13c, Tnfrsf18,
Tnfrsf25, Tnfsf10, Tnfsf8, Tnip1, Tnk1, Tnks2, Tnn, Tnni3, Tnpo2, Tnpo3, Tnr, Tnrc18, Tnrc6a, Tnrc6b, Tns1, Tns2, Tns4, Toe1, Togaram1, Togaram2, Tollip, Tom1, Tom1l2, Tomm20, Tomm34,
Tomm40l, Tonsl, Top1, Top2a, Top6bl, Tor1b, Tox2, Tox4, Tpcn1, Tpcn2, Tpd52l2, Tpm1, Tpm3, Tpmt, Tpp2, Tpra1, Tpte, Tpx2, Tra2a, Tra2b, Traf7, Traip, Traj42, Trak1, Tram1,
Trank1, Trappc11, Trappc2l, Trappc4, Trappc6b, Trappc8, Trarg1, Trdmt1, Trerf1, Trhde, Trim16, Trim24, Trim28, Trim3, Trim30a, Trim36, Trim37, Trim39, Trim44, Trim46, Trim5, Trim52, Trim54, Trim58, Trim66,
Trim68, Trim9, Triml1, Trio, Trip12, Trip6, Trir, Trit1, Trmo, Trmt11, Trmt2a, Trmt2b, Trmt44, Trmt5, Trp53bp1, Trpc1, Trpc4ap, Trpc6, Trpm2, Trpm3, Trpm4, Trpm7, Trpt1, Trpv3, Trpv5,
Trrap, Tsacc, Tsen2, Tsg101, Tshz2, Tsks, Tspan11, Tspan13, Tspan17, Tspan18, Tspan2, Tspan3, Tspan9, Tspo2, Tspyl2, Tsr1, Tssk4, Tst, Tstd2, Ttc12, Ttc14, Ttc17, Ttc21b, Ttc23, Ttc27,
Ttc29, Ttc38, Ttc39a, Ttc39c, Ttc5, Ttc7, Ttc7b, Ttc8, Ttf1, Tti2, Ttk, Ttl, Ttll10, Ttll11, Ttll4, Ttpa, Ttyh1, Tub, Tuba4a, Tuba8, Tubb6, Tubgcp2, Tubgcp3, Tubgcp5, Tubgcp6,
Tuft1, Tug1, Tulp1, Tulp2, Tulp3, Tusc3, Tut1, Tut4, Txndc11, Txndc16, Txndc9, Txnrd1, Txnrd2, Tyk2, Tyro3, Tysnd1, U2af1, U2af1l4, U2af2, Uaca, Uap1, Uba6, Ubac1, Ubac2, Ubald2,
Ubap1, Ubap2, Ubap2l, Ubash3b, Ube2c, Ube2d1, Ube2d3, Ube2u, Ube2z, Ube3b, Ube3c, Ube3d, Ube4a, Ube4b, Ubl5, Ubn1, Ubr1, Ubr2, Ubr5, Ubxn11, Ubxn4, Uchl1, Uchl3, Uchl5, Uck2,
Uevld, Ufl1, Ugcg, Ugdh, Uggt1, Uggt2, Ugt3a1, Ugt8a, Uhmk1, Ulbp3, Ulk1, Ulk2, Ulk3, Ulk4, Umodl1, Unc13a, Unc13b, Unc13c, Unc45a, Unc50, Unc5b, Unc5c, Ung, Upp1, Uprt,
Uqcr11, Uqcrq, Urad, Uri1, Usf1, Ush2a, Ushbp1, Usp1, Usp10, Usp11, Usp12, Usp13, Usp14, Usp15, Usp22, Usp25, Usp28, Usp30, Usp31, Usp33, Usp34, Usp35, Usp36, Usp37, Usp4,
Usp40, Usp46, Usp47, Usp48, Usp54, Usp6nl, Usp9x, Utp18, Utp20, Utp6, Utrn, Uty, Uvssa, Uxs1, Uxt, Vamp4, Vamp8, Vars1, Vars2, Vash1, Vat1l, Vav1, Vav2, Vav3, Vcf1,
Vcp, Vdac2, Vdac3, Vdr, Vgll3, Virma, Vit, Vmn2r17, Vmp1, Vnn1, Vps11, Vps13a, Vps13b, Vps13c, Vps13d, Vps16, Vps26a, Vps26b, Vps28, Vps29, Vps35, Vps36, Vps39, Vps41, Vps4a,
Vps4b, Vps50, Vps51, Vps52, Vps53, Vps54, Vps8, Vrk1, Vrk2, Vrk3, Vsig2, Vstm2b, Vstm2l, Vta1, Vtcn1, Vwa3a, Vwa5a, Vwa7, Vwa8, Vwc2l, Wac, Wapl, Wasf1, Wasf3, Washc4,
Wbp11, Wbp2, Wdfy1, Wdfy3, Wdfy4, Wdpcp, Wdr1, Wdr12, Wdr17, Wdr18, Wdr24, Wdr25, Wdr26, Wdr27, Wdr3, Wdr33, Wdr35, Wdr36, Wdr38, Wdr4, Wdr41, Wdr43, Wdr44, Wdr45b, Wdr47,
Wdr5, Wdr55, Wdr59, Wdr62, Wdr7, Wdr70, Wdr72, Wdr81, Wdr86, Wdr89, Wdr90, Wdtc1, Wfdc11, Wfdc3, Wipf1, Wiz, Wnk1, Wnt4, Wnt5a, Wnt5b, Wnt7b, Wrap53, Wrnip1, Wsb1, Wscd2,
Wwp2, Xab2, Xirp2, Xist, Xkr5, Xkr8, Xkrx, Xpnpep1, Xpnpep2, Xpo1, Xpo6, Xpot, Xpr1, Xrcc5, Xrcc6, Xrn1, Xrra1, Xylt1, Yae1d1, Yaf2, Ybx2, Yeats4, Yipf4, Yju2, Yju2b,
Ylpm1, Ythdc2, Ythdf2, Ywhae, Ywhah, Ywhaq, Ywhaz, Zan, Zap70, Zbbx, Zbtb11, Zbtb14, Zbtb21, Zbtb24, Zbtb25, Zbtb4, Zbtb40, Zbtb41, Zbtb7c, Zc3h12c, Zc3h3, Zc3h7a, Zc3h7b, Zcchc10, Zcchc4,
Zcwpw1, Zcwpw2, Zdhhc13, Zdhhc15, Zdhhc19, Zdhhc2, Zdhhc20, Zdhhc21, Zdhhc4, Zdhhc6, Zeb2, Zer1, Zfand3, Zfand6, Zfc3h1, Zfhx4, Zfp106, Zfp12, Zfp14, Zfp143, Zfp160, Zfp174, Zfp202, Zfp212, Zfp236,
Zfp251, Zfp26, Zfp280d, Zfp287, Zfp326, Zfp335, Zfp354a, Zfp354c, Zfp36, Zfp362, Zfp36l1, Zfp384, Zfp407, Zfp408, Zfp42, Zfp449, Zfp462, Zfp473, Zfp507, Zfp512, Zfp516, Zfp521, Zfp523, Zfp536, Zfp541,
Zfp582, Zfp583, Zfp592, Zfp597, Zfp609, Zfp62, Zfp638, Zfp64, Zfp646, Zfp655, Zfp661, Zfp667, Zfp688, Zfp692, Zfp707, Zfp711, Zfp777, Zfp784, Zfp809, Zfp827, Zfp831, Zfp862-ps, Zfp9, Zfp953, Zfr2,
Zfx, Zfy1, Zg16, Zgpat, Zgrf1, Zkscan17, Zkscan2, Zkscan4, Zmat2, Zmat3, Zmiz1, Zmiz2, Zmym1, Zmym4, Zmynd12, Zmynd15, Zmynd19, Zmynd8, Zng1, Znhit1, Znhit3, Znhit6, Zp3r, Zpr1, Zranb1,
Zranb2, Zranb3, Zscan18, Zscan25, Zswim2, Zw10, Zwilch, Zyg11b, Zzef1

Shown not to apply (4):
- Nat2 : no association, ISO PMID:15808403
- Mlh1 : no association, ISO PMID:21093954
- Ercc6 : no association, ISO PMID:18789574
- Xrcc1 : no association, ISO PMID:15705867

Identifier: DOID:1324
Synonyms: cancer of lung; cancer of the lung; lung cancers; MAP3K8-RELATED CONDITION; PPP2R1B-RELATED CONDITION; pulmonary cancer
Parent terms: is a respiratory system cancer; is a Lung Neoplasms
Child terms with annotated genes: bronchus cancer (2288); lung carcinoma (2297); pulmonary blastoma (5); adenosquamous lung carcinoma (1); pulmonary neuroendocrine tumor (2); lung metastasis (33)
